Organism: Homo sapiens
Source: Harmonizome dataset DisGeNET Gene-Disease Associations
Set type: disease
Association: gene-disease associations curated from genetic association studies
Measurement: genetic association by data aggregation from genome-wide association and other genetic association studies

Genes (20):
- HPSE (heparanase)
- CCR4 (C-C motif chemokine receptor 4)
- MME (membrane metalloendopeptidase)
- NLRP3 (NLR family pyrin domain containing 3)
- MTOR (mechanistic target of rapamycin kinase)
- NLRC4 (NLR family CARD domain containing 4)
- MEFV (MEFV innate immunity regulator, pyrin)
- IL1RN (interleukin 1 receptor antagonist)
- CASP1 (caspase 1)
- VAMP7 (vesicle associated membrane protein 7)
- TAC4 (tachykinin precursor 4)
- IL1B (interleukin 1 beta)
- NLRP12 (NLR family pyrin domain containing 12)
- MKNK1 (MAPK interacting serine/threonine kinase 1)
- TRPV2 (transient receptor potential cation channel subfamily V member 2)
- IL1A (interleukin 1 alpha)
- IL6 (interleukin 6)
- PLCG2 (phospholipase C gamma 2)
- TRPM8 (transient receptor potential cation channel subfamily M member 8)
- TNF (tumor necrosis factor)

Gene list: Familial Cold Urticaria
Familial cold urticaria (FCAS) is the mildest form of cryopyrin-associated periodic syndrome (CAPS; see this term) and is characterized by recurrent episodes of urticaria-like skin rash triggered by exposure to cold associated with low-grade fever, general malaise, eye redness and arthralgia/myalgia. (Orphanet Rare Disease Ontology, Orphanet_47045)
Link: https://www.disgenet.org/browser/0/1/0/C0343068
